# myoblast migration (GO:0051451)

Organism: Mus musculus
Source: miEAA, GO Annotations indirect mature

microRNAs (50):
- mmu-miR-1187
- mmu-miR-1192
- mmu-miR-125b-5p
- mmu-miR-128-3p
- mmu-miR-148a-3p
- mmu-miR-1928
- mmu-miR-1a-3p
- mmu-miR-206-3p
- mmu-miR-216b-5p
- mmu-miR-221-3p
- mmu-miR-222-3p
- mmu-miR-297a-5p
- mmu-miR-297b-5p
- mmu-miR-297c-5p
- mmu-miR-3082-5p
- mmu-miR-30a-5p
- mmu-miR-30b-5p
- mmu-miR-30c-5p
- mmu-miR-30d-5p
- mmu-miR-30e-5p
- mmu-miR-324-5p
- mmu-miR-326-3p
- mmu-miR-329-3p
- mmu-miR-342-3p
- mmu-miR-362-3p
- mmu-miR-377-3p
- mmu-miR-384-5p
- mmu-miR-425-5p
- mmu-miR-466a-5p
- mmu-miR-466d-5p
- mmu-miR-466e-5p
- mmu-miR-466h-5p
- mmu-miR-466i-3p
- mmu-miR-466i-5p
- mmu-miR-466j
- mmu-miR-466k
- mmu-miR-466l-5p
- mmu-miR-466m-5p
- mmu-miR-466n-5p
- mmu-miR-466p-5p
- mmu-miR-494-3p
- mmu-miR-495-3p
- mmu-miR-540-3p
- mmu-miR-543-3p
- mmu-miR-568
- mmu-miR-665-3p
- mmu-miR-669m-5p
- mmu-miR-694
- mmu-miR-759
- mmu-miR-9-5p
